# regulation of chitin-based cuticle tanning (GO:0007564)

Organism: Drosophila melanogaster
Source: FlyEnrichr library GO Biological Process 2018
Set type: genes annotated to a Gene Ontology biological process

Genes (13):
ple, rk, Ddc, p38a, mgl, e, Ask1, p38c, Hr38, lic, p38b, y, Mkk4
